GO term: endoplasmic reticulum-endosome membrane contact site
Species: Caenorhabditis elegans
Database: Gene Ontology annotations
Description: A contact site between the endoplasmic reticulum membrane and the endosome membrane.
Identifier: GO:0140284
Synonyms: ER-endosome membrane contact site
Parent terms: is a endoplasmic reticulum-endolysosomal membrane contact site
Aspect: cellular component
Evidence codes: IBA biological aspect of ancestor

Genes annotated directly (3):
- hpo-28 (Major sperm protein): is active in, IBA
- strl-1 (START domain-containing protein;Steroidogenic acute regulatory-like protein 1): is active in, IBA
- tag-340 (START domain-containing protein): is active in, IBA
